Felbamate Metabolism Pathway
Rattus norvegicus, SMPDB, Enrichment Map gene sets

Identifier: SMP0000633
Note: members projected from human orthologs

Genes (2):
Aldh3a1, Cyp2e1
